Compound: PD227666
Species: Homo sapiens
Database: Probes & Drugs

Targets (8):
- ALDH1A1 (aldehyde dehydrogenase 1 family member A1): biochemical pActivity 4.6
- RORC (RAR related orphan receptor C): biochemical pActivity 6.35
- ALOX12 (arachidonate 12-lipoxygenase, 12S type): biochemical pActivity 4.75
- MAPT (microtubule associated protein tau): biochemical pActivity 5.03
- TIMM10 (translocase of inner mitochondrial membrane 10): biochemical pActivity 4.62
- PTPN11 (protein tyrosine phosphatase non-receptor type 11): biochemical pActivity 4.95
- HPGD (15-hydroxyprostaglandin dehydrogenase): biochemical pActivity 4.45
- LMNA (lamin A/C): biochemical pActivity 4.95
